snRNA-activating protein complex
Rattus norvegicus, Gene Ontology annotations

A protein complex that recognizes the proximal sequence element of RNA polymerase II and III snRNA promoters.

Identifier: GO:0019185
Synonyms: SNAPc
Parent terms: is a transcription regulator complex
Aspect: cellular component
Evidence codes: IBA biological aspect of ancestor; IEA electronic annotation; ISO sequence orthology

Genes annotated directly (4):
- Snapc1 (small nuclear RNA activating complex, polypeptide 1): part of, ISO
- Snapc2 (small nuclear RNA activating complex, polypeptide 2): part of, IEA; ISO
- Snapc3 (small nuclear RNA activating complex, polypeptide 3): part of, IBA; ISO
- Snapc4 (small nuclear RNA activating complex, polypeptide 4): part of, IBA; IEA; ISO
